Organism: Rattus norvegicus
Source: Rat Genome Database disease ontology annotations
Evidence codes: ISO sequence orthology

Genes annotated directly (1):
- Dnah2 (dynein, axonemal, heavy chain 2): ISO from OMIM; ISO from ClinVar PMID:24033266

Disease: spermatogenic failure 45
A spermatogenic failure characterized by male infertility due to severe teratozoospermia with multiple morphologic abnormalities of the flagella and disruption of the axonemal complex and mitochondrial sheath that has material basis in homozygous or compound heterozygous mutation in the DNAH2 gene on chromosome 17p13.1.
Identifier: DOID:0112163
Synonyms: DNAH2-RELATED CONDITION; SPGF45
Parent terms: is a autosomal recessive disease; is a spermatogenic failure
